Organism: Homo sapiens
Source: DGIdb

Targets (10):
- ATXN2 (ataxin 2): DTC
- BAZ2B (bromodomain adjacent to zinc finger domain 2B): DTC
- GMNN (geminin DNA replication inhibitor): DTC
- KDM4A (lysine demethylase 4A): DTC
- MAPT (microtubule associated protein tau): DTC
- POLB (DNA polymerase beta): DTC
- POLH (DNA polymerase eta): DTC
- POLK (DNA polymerase kappa): DTC
- RAPGEF3 (Rap guanine nucleotide exchange factor 3): DTC
- USP1 (ubiquitin specific peptidase 1): DTC

Compound: TANSHINONE I
